microRNA set: chr8 143812957 143837816
Species: Homo sapiens
Database: miEAA, miRBase Cluster precursor

microRNAs (2):
hsa-mir-6845, hsa-mir-937
